Organism: Homo sapiens
Source: miEAA, miRTarBase mature

microRNAs (41):
- hsa-miR-5683
- hsa-miR-6074
- hsa-miR-519c-3p
- hsa-miR-520a-3p
- hsa-miR-6727-3p
- hsa-miR-302d-3p
- hsa-miR-4639-5p
- hsa-miR-548f-3p
- hsa-miR-93-3p
- hsa-miR-548ar-3p
- hsa-miR-548e-3p
- hsa-miR-6817-5p
- hsa-miR-155-5p
- hsa-miR-130b-3p
- hsa-miR-7-5p
- hsa-miR-519a-3p
- hsa-miR-548az-3p
- hsa-miR-375-3p
- hsa-miR-302a-3p
- hsa-miR-4769-3p
- hsa-miR-181d-5p
- hsa-miR-148a-3p
- hsa-miR-374a-5p
- hsa-miR-302b-3p
- hsa-miR-374b-5p
- hsa-miR-181b-5p
- hsa-miR-372-3p
- hsa-miR-302c-3p
- hsa-miR-181a-5p
- hsa-miR-4722-3p
- hsa-miR-519b-3p
- hsa-miR-548a-3p
- hsa-miR-520d-3p
- hsa-miR-181c-5p
- hsa-miR-520b-3p
- hsa-miR-520c-3p
- hsa-miR-192-5p
- hsa-miR-520e-3p
- hsa-miR-373-3p
- hsa-miR-302e
- hsa-miR-21-5p

microRNA set: MPP5
